Organism: Homo sapiens
Source: Harmonizome dataset GeneRIF Biological Term Annotations
Set type: biological term
Association: gene-biological term associations from literature-supported statements describing functions of genes
Measurement: association by literature curation

Genes (14):
- SCARB1 (scavenger receptor class B member 1)
- BAX (BCL2 associated X, apoptosis regulator)
- AKT1 (AKT serine/threonine kinase 1)
- ABCA1 (ATP binding cassette subfamily A member 1)
- TGFB1 (transforming growth factor beta 1)
- CCL2 (C-C motif chemokine ligand 2)
- PIK3CG (phosphatidylinositol-4,5-bisphosphate 3-kinase catalytic subunit gamma)
- ABCG1 (ATP binding cassette subfamily G member 1)
- CCND1 (cyclin D1)
- TNFSF10 (TNF superfamily member 10)
- IL6 (interleukin 6)
- PDGFA (platelet derived growth factor subunit A)
- PIK3CA (phosphatidylinositol-4,5-bisphosphate 3-kinase catalytic subunit alpha)
- HGF (hepatocyte growth factor)

Set: pi3kaktmediated
